Organism: Homo sapiens
Source: Gene Ontology annotations
Aspect: biological process
Evidence codes: IEA electronic annotation; IMP mutant phenotype; ISS sequence or structural similarity

Genes annotated directly (5):
- KIT (KIT proto-oncogene, receptor tyrosine kinase): involved in, IEA
- NKX2-6 (NK2 homeobox 6): involved in, ISS; IEA
- SIX1 (SIX homeobox 1): involved in, IEA
- SIX4 (SIX homeobox 4): involved in, ISS; IEA
- WNT10A (Wnt family member 10A): involved in, IMP PMID:17847007; IMP PMID:19559398

Further genes annotated to more specific terms (6):
CYP26B1, HDAC1, HDAC2, INTU, TBX1, WDPCP

GO term: tongue development
The process whose specific outcome is the progression of the tongue over time, from its formation to the mature structure. The tongue is the movable, muscular organ on the floor of the mouth of most vertebrates, in many other mammals is the principal organ of taste, aids in the prehension of food, in swallowing, and in modifying the voice as in speech.
Identifier: GO:0043586
Parent terms: is a sensory organ development
Child terms with annotated genes: tongue morphogenesis (8); fungiform papilla development (4)
